# autosomal dominant nonsyndromic deafness 67

Organism: Caenorhabditis elegans
Source: Alliance of Genome Resources disease annotations
Evidence codes: IEA electronic annotation

An autosomal dominant nonsyndromic deafness that has material basis in mutation in the OSBPL2 gene on chromosome 20q13.

Associated genes (1):
- obr-2 (Oxysterol binding protein;Oxysterol-binding protein): implicated via orthology, IEA based on OSBPL2 (Hsa), Osbpl2 (Mmu)

Identifier: DOID:0110588
Synonyms: autosomal dominant deafness 67; AUTOSOMAL DOMINANT NONSYNDROMIC HEARING LOSS 67; DFNA67; OSBPL2-related condition
Parent terms: is a autosomal dominant nonsyndromic deafness
